# T cell differentiation in thymus

Organism: Danio rerio
Source: FishEnrichr library Phenotype GeneRIF
Set type: genes linked to the term through PubMed papers that mention both

Genes (11):
fam49a socs1a il7r ptger4a ptenb jak2a foxn1 stat5a ndrg1b 192346 irf7
